microRNA set: AKT phosphorylates targets in the nucleus
Species: Homo sapiens
Database: miEAA, miRPathDB Reactome mature

microRNAs (12):
- hsa-miR-126-3p
- hsa-miR-1296-5p
- hsa-miR-143-3p
- hsa-miR-182-5p
- hsa-miR-184
- hsa-miR-21-5p
- hsa-miR-222-3p
- hsa-miR-223-3p
- hsa-miR-29a-3p
- hsa-miR-29b-3p
- hsa-miR-708-5p
- hsa-miR-9-5p
